# establishment of spindle orientation (GO:0051294)

Organism: Saccharomyces cerevisiae
Source: YeastEnrichr library GO Biological Process 2018
Set type: genes annotated to a Gene Ontology biological process

Genes (15):
ACT1, ARP1, BCP1, BNI1, CIK1, DMA1, DMA2, DYN1, JNM1, KIP3, LDB18, MYO2, NIP100, PAC1, SNF1
